Phenotype: Maxillozygomatic hypoplasia
Species: Homo sapiens
Database: Human Phenotype Ontology gene annotations
Description: Hypoplasia of the maxillozygomatic complex.
Identifier: HP:0005439
Synonyms: Decreased size of zygomaticomaxillary bone complex; Deficiency of zygomaticomaxillary bone complex; Hypoplasia of malar bone complex; Hypoplasia of zygomaticomaxillary complex; Underdevelopment of zygomaticomaxillary bone complex
Parent terms: is a Hypoplasia of the maxilla; is a Hypoplasia of the zygomatic bone

Genes with this phenotype in their diseases (1):
- SF3B2 (splicing factor 3b subunit 2): craniofacial microsomia 1 (OMIM:164210, 2/8)
